Set: LINC02349
Species: Homo sapiens
Database: Enrichr library lncHUB lncRNA Co-Expression
Set type: genes whose expression correlates most with the named gene across public RNA-seq samples
Resource: https://amp.pharm.mssm.edu/lnchub/

Genes (100):
ADAM33, ADAMTS10, ADAMTS8, ADAMTS9, ADRA2C, AK1, APLP2, ARMCX2, ARMCX3, ARMCX6, ATP13A4, BMAL1, CACNA1I, CATSPERZ, CHST2, CLU, CRTC1, CRYGN, CSTPP1, CTSB, CZIB, DAPK2, DHRS3, DRC11, DTX4,
DUOX1, DUOXA1, ECRG4, ENTPD1, EPOR, FRMD3, FSCN2, FYN, GABRB2, GRAMD2B, ID2, IL15, INHBB, INPP5K, ITGA9, KCNK4, LARP6, LCA5, LCN12, LCN6, LHPP, LINC02881, LMO3, LONRF2, LPAR5,
LRP4, LRP5L, MGAT4C, MXRA7, MXRA8, NAB2, NELL2, NMB, NOD1, NPC2, OSR2, PBXIP1, PDE5A, PDE8B, PLEKHA4, PLPP3, PRAF2, PRR15, PRR29, PSG1, RAB11B, RAPGEF3, RNF146, RTL4, RXRG,
SALL1, SCGB1D4, SCGB2A1, SERGEF, SLC4A5, SNX1, SNX22, SNX5, SPACA6, ST3GAL5, ST6GALNAC6, STX12, TCERG1L, TG, TMEM243, TREH, TRPC5, TSC22D1, TSHR, TWIST2, VSTM4, WDR45, WDR86, XCL2, ZSCAN18
